Organism: Danio rerio
Source: FishEnrichr library GO Biological Process GeneRIF Predicted zscore
Set type: genes predicted for the term from their co-expression with genes already linked to it

Genes (91):
- ackr3b (atypical chemokine receptor 3b)
- ajuba (ajuba LIM protein)
- akt2 (AKT serine/threonine kinase 2)
- amotl2a (angiomotin like 2a)
- bmp2a (bone morphogenetic protein 2a)
- boc (BOC cell adhesion associated, oncogene regulated)
- cav1 (caveolin 1)
- cd2ap (CD2 associated protein)
- cdh2 (cadherin 2, type 1, N-cadherin (neuronal))
- cdon (cell adhesion associated, oncogene regulated)
- cemip2 (cell migration inducing hyaluronidase 2)
- col10a1a (collagen, type X, alpha 1a)
- col12a1a (collagen, type XII, alpha 1a)
- col12a1b (collagen, type XII, alpha 1b)
- col18a1a (collagen type XVIII alpha 1 chain a)
- col1a1a (collagen, type I, alpha 1a)
- col1a1b (collagen, type I, alpha 1b)
- col2a1b (collagen, type II, alpha 1b)
- col4a5 (collagen type IV alpha 5 chain)
- col4a6 (collagen, type IV, alpha 6)
- crabp2a (cellular retinoic acid binding protein 2, a)
- creb3l2 (cAMP responsive element binding protein 3 like 2)
- dlx3b (distal-less homeobox 3b)
- dusp6 (dual specificity phosphatase 6)
- ephb4b (eph receptor B4b)
- erbb2 (erb-b2 receptor tyrosine kinase 2)
- fbn3 (fibrillin 3)
- fgf3 (fibroblast growth factor 3)
- fgfr1a (fibroblast growth factor receptor 1a)
- fgfr2 (fibroblast growth factor receptor 2)
- fn1a (fibronectin 1a)
- foxc1a (forkhead box C1a)
- foxc1b (forkhead box C1b)
- frem1b (Fras1 related extracellular matrix 1b)
- fzd2 (frizzled class receptor 2)
- fzd7a (frizzled class receptor 7a)
- gas6 (growth arrest specific 6)
- gli2a (GLI family zinc finger 2a)
- gli2b (GLI family zinc finger 2b)
- gpc4 (glypican 4)
- hmcn2 (hemicentin 2)
- hspg2 (heparan sulfate proteoglycan 2)
- igf2bp1 (insulin like growth factor 2 mRNA binding protein 1)
- inppl1a (inositol polyphosphate phosphatase like 1a)
- ism1 (isthmin 1)
- itga8 (integrin subunit alpha 8)
- itgb1a (integrin subunit beta 1a)
- jam3b (junctional adhesion molecule 3b)
- jupa (junction plakoglobin a)
- kremen1 (kringle containing transmembrane protein 1)
- krt8 (keratin 8)
- lamb1a (laminin subunit beta 1a)
- lum (lumican)
- mdka (midkine a)
- met (MET proto-oncogene, receptor tyrosine kinase)
- mmp14a (matrix metallopeptidase 14a (membrane-inserted))
- mmp14b (matrix metallopeptidase 14b (membrane-inserted))
- mmp2 (matrix metallopeptidase 2)
- myh10 (myosin, heavy chain 10, non-muscle)
- myo1cb (myosin Ic, paralog b)
- net1 (neuroepithelial cell transforming 1)
- notch3 (notch receptor 3)
- pard6gb (par-6 family cell polarity regulator gamma b)
- pdgfra (platelet-derived growth factor receptor, alpha polypeptide)
- pkd2 (polycystic kidney disease 2)
- plod1a (procollagen-lysine, 2-oxoglutarate 5-dioxygenase 1a)
- plxnb2a.1 (plexin b2a, tandem duplicate 1)
- prp
- quob (quattro b)
- rab11a (RAB11a, member RAS oncogene family)
- rock2a (rho-associated, coiled-coil containing protein kinase 2a)
- rpl5a (ribosomal protein L5a)
- s1pr1 (sphingosine-1-phosphate receptor 1)
- sdc2 (syndecan 2)
- sec31a (SEC31 homolog A, COPII coat complex component)
- selenon (selenoprotein N)
- serpinh1b (serpin peptidase inhibitor, clade H (heat shock protein 47), member 1b)
- sfrp5 (secreted frizzled-related protein 5)
- smad1 (SMAD family member 1)
- smo (smoothened, frizzled class receptor)
- sox9a (SRY-box transcription factor 9a)
- sparc (secreted protein, acidic, cysteine-rich (osteonectin))
- sulf1 (sulfatase 1)
- tgfb3 (transforming growth factor, beta 3)
- tp53bp2a (tumor protein p53 binding protein, 2a)
- tp63 (tumor protein p63)
- vclb (vinculin b)
- wls (Wnt ligand secretion mediator)
- wnt5b (wingless-type MMTV integration site family, member 5b)
- yap1 (Yes1 associated transcriptional regulator)
- ybx1 (Y box binding protein 1)

Gene set: regulation of osteoblast differentiation (GO:0045667)
